Gene list: Rhomboid nucleus
Species: Mus musculus
Database: Enrichr library Allen Brain Atlas
Set type: genes expressed above or below the brain average in a brain structure
Resource: http://www.brain-map.org/

Up-regulated or higher (345):
Abhd12b, Acot13, Acsl3, ACSM2A, Adamts12, Adamtsl2, Adarb1, Adgra1, Adgrl3, Adra2b, Agfg1, Agr3, Agrn, AIM1, Akap7, Akr1e1, Alk, Amigo2, Amotl1, Anapc7, Ankrd34c, Ankrd6, Arhgap19, Arhgap6, Arhgef5,
Arid5b, Asb9, Aspm, Atad5, Atf1, Atf5, Atg4a, Atp10a, Atxn1, Avp, Avpi1, Axin2, Bcl7c, Bloc1s1, Bmal1, C1ORF95, C2ORF88, C4ORF50, C9ORF135, C9ORF142, Cacna1c, Cacna1g, Cacnb2, Cacng4, Calb1,
Calb2, Camk2d, Capsl, Cbln4, Ccdc136, Ccndbp1, Cd3d, Cdh24, Cdkl5, Cenpk, Cep55, Chrna4, Chrnb2, Chst10, Clec1b, Clmn, Cnn2, Cntn3, Col12a1, Cpne7, Cr1l, Creg1, Ctla4, Ctnnb1, Ctnnd1,
Cwh43, Cyld, Dagla, Ddhd1, Cit, Dkk2, Dlgap5, Dnajc13, Dpys, Dpysl5, Dync1li1, Egr4, Elf2, Eml1, Epha1, Ero1b, Erp44, Esyt2, Ets1, Evl, Fah, Fam20c, Far2, Fbxl13, Fcgr2b,
Fem1c, Fgd3, Fgl1, Fhdc1, Fjx1, Flnb, Fryl, Fxyd7, Fzd7, Gabbr2, Gabra3, Gabra4, Galnt17, Gbx1, Gbx2, Gcat, Rgs16, Ggps1, Ghrl, Gjb3, Gjc1, Gjd3, Gjd4, Gpat2, Gpc1,
Gpr153, Grid2ip, Grk3, Grm1, Grm4, Grm7, Gsc, Gss, Gstcd, Gsx1, Gtf2ird1, Gusb, Hemgn, Hook1, Hoxc6, Hrh3, Ifnb1, Igfbp5, Igfbp7, Igsf5, Il4ra, Il5ra, Ilk, Inpp4b, Inpp5a,
Itga2, Itga8, Itm2b, Jam2, Kcnc2, Kcnip4, Kcns2, Klf6, Klhdc8a, L1cam, Laptm5, Lbx1, Lef1, LHFP, LOC102288414, Lrrc36, Lrrtm1, Lrtm2, Maob, Marco, Mark4, Mcub, Med12l, Mef2a, Mepe,
Mettl8, Mgat5b, Mical2, Mlst8, Mrps28, Mthfr, Muc15, Nanos1, Necab1, Neu4, Neurl2, Nfatc1, Nin, Nkd1, Npff, Nrip3, Nrxn1, Nt5dc3, Ntng1, Ogg1, Opn1sw, Oprm1, Or13a1, Or52d1, Osbpl3,
Oxr1, Pakap, Pamr1, Pappa2, Pard6b, Pck2, Pde7b, Pdp1, Pemt, Pglyrp3, Pgpep1l, Phka2, Pik3c3, Plcb4, Plekhg1, Plxdc2, Pmvk, Pola1, Postn, Pou5f2, Ppp1r16a, Ppp1r3d, Ppp4r4, Prdx4, Prkcd,
Prkch, Prkg2, Prox1, Ptp4a3, Ptpn3, Ptpn4, Pyy, Rab3c, Rab4a, Rac2, Ramp3, Rasl11a, Rbfox1, Rbm27, Reps2, Rest, Retreg1, Rgma, Rhoc, Rims2, Rims3, Rora, Rorb, Rph3a, Rrad,
Rreb1, Rsrc1, Rusc2, Samd5, Scarb1, Scgb1a1, Septin10, Setbp1, Sh3bgrl, Sh3d19, Sh3kbp1, Shc1, Shc3, Shisa9, Shisal1, Slc13a2, Slc17a8, Slc1a2, Slc23a2, Slc29a1, Slc29a2, Slc29a3, Slc39a8, Slc5a9, Slitrk6,
Sntb1, Snupn, Snx29, Snx31, Snx6, Socs6, Sox2, Spock1, Spon1, Srgap1, Srsf9, Stard10, Stard6, Stmn1, Stmn4, Stx3, Stxbp2, Sub1, Syt8, Syt9, Tanc1, Tbck, Tcf7l2, Tcof1, Tdrd7,
Tecta, Tekt5, Polk, Tex264, Tgfb1, Thsd7b, Timp3, Tlcd2, Tln2, Tlr1, Tm4sf20, Tm9sf1, Tmem150c, Tmem41a, Tmem8b, Tnnt1, Tox, Tox3, Traf3ip2, Traf4, Traf5, Trpm6, Trps1, Tsg101, Tspan33,
Ubqlnl, Ucp2, Vangl1, Vapb, Xylt2, Ybey, Zbtb10, Zdhhc22, Zfp365, Zfp41, Zfp423, Zfp428, Zfp462, Zfp639, Zfp689, Zfp804a, Zic1, Zmat4, ZNF226, ZNF286A

Down-regulated or lower (414):
Laptm4b, MMP23B, Syngr4, Tfdp2, Dmrt1, Bid, Kcnip1, Gfra4, Rnf157, Dhx38, Ccdc106, Msrb3, Nutf2, Pigg, Ndufa3, Dtx3l, Uts2r, Hpn, Slc19a2, Nkap, Tmem37, Mms22l, Cdk2ap1, Phospho1, Slc6a15,
Fam78a, Filip1l, Oaz2, Hao1, Mfsd8, Pfkfb3, Cdc45, Fabp1, Klb, Rptor, Gse1, Srgap3, Ttc16, Fcrl1, Paqr3, B3galt4, Fgg, Lrrc66, Zbtb25, Foxred2, C8ORF59, Atf3, Layn, Vsig8, Cox7a1,
Hspb6, Bola3, Sall3, Bloc1s3, Camp, Gsdma, Ppp1r3b, Ddx3x, Txnl4a, Magea10, Aif1l, Clvs2, Tmem120a, Ankle1, Lyrm1, Cln8, Wdr73, Tmeff1, Sspn, C1qbp, Mst1r, Poldip2, Mrpl24, Cfl1, Cntf,
Smad9, Col23a1, Il17f, Gpn3, Scmh1, LOC728763, Gnpda1, Garin5b, Rnf139, Manea, Tnfaip8l2, Igsf3, Fundc1, Tex11, C1ORF50, Gpr87, Lrrc26, Capg, Sv2c, Fam98a, Asb10, Trim47, Mfap1a, Pafah1b3, Akap14,
Pnkd, Ube3b, Ccdc182, Krt15, Sigmar1, Stab2, Lefty1, Itprid1, Rspo3, Lgi2, Dqx1, Vamp4, Neil3, Csrp3, Sf3b4, Scp2, Trpa1, Lrrc61, Tmem218, Pfn4, Kcns3, Gorab, C1ORF162, Tex12, Igfn1,
Hoga1, Dio3, REN, Tsc22d2, Tmem60, CYP4A11, Rorc, Jak3, Zik1, Max, Erp27, Soat2, Parp16, Syde1, Hspb1, Hycc2, Zfp672, Sec24b, Rasl11b, Pkhd1, ZNF384, Krt6b, GZMH, Pofut1, C8a,
Gadd45a, Pdcd1lg2, Psmd9, Rapgef4, Igf2bp3, Tab1, Gpr174, Prickle3, Xpot, Gpt, C12ORF66, Ciita, Thoc2, Sdcbp, Vma12, L3mbtl4, Artn, Ston1, Or2v2, C14ORF79, Hbp1, Tmem101, Mtrf1l, Larp7, Ccdc14,
Slc7a14, C8ORF58, Guca2b, Psenen, Cyb5d2, Fabp12, Ssbp2, Stard8, Cib1, Krt25, Erlin2, Taar6, Hnf1b, Septin6, SLC22A25, Marchf10, Mcee, Gpha2, Dcaf5, C17ORF104, Clip4, Vav2, Omd, Sgca, Rax,
Mgat4c, Tmem139, Uqcrq, Sult2b1, Ormdl2, C2ORF76, Pskh1, Jak1, Ccnd3, Unc5a, Asf1b, Hat1, Sec16b, C11ORF84, C2ORF80, Cd22, Tomm70a, Tpp1, Tubal3, Tnks2, Dlgap2, Ipp, Rsad2, Elmod1, Shroom2,
Crlf1, Zbtb11, Slc30a8, Sytl1, Enpp2, Slc1a4, Nlrp6, Larp6, Slc4a7, Tmem135, Ptpre, Cldn16, Erich6b, Gcgr, Wdr62, Acsm4, Acp1, Tpbg, Lrrn4, Ndufa8, Scg3, Ush1c, Rragb, Xrn1, Gp9,
Plscr5, Phlda2, Loxl1, Krt76, Cand2, Kcnrg, Lgsn, Mtmr2, Lck, Vgll4, Neto2, Lman1, Eif3k, Eif1ax, Zc3hav1, Apol8, Wdr27, Myoc, Ppp1r14d, Dnai7, Pla2g4b, Snx17, Slc7a6os, Mmp2, Arl14,
Cdc26, Nup155, Hyal2, C10ORF82, Yrdc, Afdn, Washc4, Mapre1, Ano2, Syn3, Smarce1, Crygd, Zc3hc1, Hmgcl, Mmp8, Acot1, Ighmbp2, Agbl1, Ttc9b, Acsm3, Thrsp, Vamp5, CXORF56, Insc, Dcps,
C1qtnf5, Nqo2, Amdhd2, Ripk1, Xkr6, Insm2, Slc27a2, Tmem43, Clcnka, Phtf1, Dtx2, Slc28a2, Ulk4, Dhdh, Lxn, Numa1, Rcor1, Mlec, Cd8a, Ypel5, Prelid3a, Sdsl, Fbxw5, Lyzl4, Insr,
Fignl1, Hmox1, Phf6, Fcgbp, Oxa1l, Arl5b, Tnk2, Pde1c, Cby2, Lsm4, Ippk, Zbtb39, Slfnl1, LOC101928761, Ccdc33, Kifc1, Gstm5, Thap12, Igfbp1, Mrps6, Zfand2b, Alkbh5, Kank4, Lrrc58, Dpm2,
Gins4, Mblac2, Diaph1, Cyp27b1, Adcy3, Srsf11, Atp10b, Tbx19, Rab39a, Naaladl1, Blzf1, Igf2bp2, Uba1, Bcl7b, Mstn, Cxcr5, Ahdc1, Erbb4, Dhrs7, Ikzf5, Tomm40, Kcnc4, Selenov, Slc32a1, Ndst4,
Tppp2, Tmem14c, Sh2d4a, Tnfrsf11b, Slc7a2, Lipf, Tmem45b, Nsa2, Arhgap15, Kpna7, Tbp, Lrrn4cl, Dnajc12, Dchs1, Rpe65, Mov10l1, Rab34, Zng1, Psmb8, Steap3, Foxr2, Spns2, Chst15, Hycc1, Ttbk1,
Rrm2b, Scube3, Herpud2, Fndc3b, Parm1, Jagn1, Rasl12, Cfap57, Immp2l, Rsf1, Hus1, Nucb1, Psmd10, Spata3
